ULK1 (Homo sapiens): relations recorded in curated interaction databases

ULK1 interacts with AKAP13 (IntAct/BioGRID) [PMID 32707033]; AMBRA1 (IntAct/DIP/BioGRID) [PMID 20921139, 23524951, 25438055]; ANK2 (IntAct) [PMID 23392225]; ATG101 (IntAct/DIP/BioGRID) [PMID 19597335, 21460634, 23392225, 24290141, 25686248, 33961781 and 3 more]; ATG12 (BioGRID) [PMID 23392225]; ATG13 (IntAct/DIP/BioGRID) [PMID 18936157, 19597335, 20562859, 21460630, 21460634, 23392225 and 19 more]; ATG14 (BioGRID) [PMID 27046250, 27938392, 28059666, 28069524]; ATG16L1 (IntAct/BioGRID) [PMID 23262492, 23392225, 27875067, 29634390]; ATG4B (IntAct/BioGRID) [PMID 20562859]; ATG5 (IntAct/BioGRID) [PMID 23392225]; ATG9A (IntAct/BioGRID) [PMID 22613832, 27934868, 34369648]; ATP5F1E (IntAct/BioGRID) [PMID 32707033]; ATP5ME (IntAct/BioGRID) [PMID 32707033]; ATP5PD (IntAct/BioGRID) [PMID 32707033]; ATP5PF (IntAct/BioGRID) [PMID 32707033]; BAD (BioGRID) [PMID 28518135]; BCL2L13 (BioGRID) [PMID 30625316]; BECN1 (BioGRID) [PMID 21241894, 25891078, 27046250, 27693506, 28059666, 28518135 and 4 more]; BIRC2 (BioGRID) [PMID 27693792]; BRK1 (BioGRID) [PMID 33961781]; C1QBP (BioGRID) [PMID 25909887]; C9orf72 (IntAct/BioGRID) [PMID 27103069, 27334615, 27617292, 29950492, 30669939]; CALCOCO2 (BioGRID) [PMID 30853401, 32773036]; CBLB (IntAct) [PMID 26593251]; CDC37 (IntAct/BioGRID) [PMID 20562859, 21855797].
ULK1 interacts with CLTB (IntAct/BioGRID) [PMID 32707033]; CLU (BioGRID) [PMID 33160989]; CST4 (IntAct/BioGRID) [PMID 32707033]; CTSG (IntAct/BioGRID) [PMID 32707033]; CYLD (BioGRID) [PMID 32453962]; DAPK3 (BioGRID) [PMID 21169990]; DISC1 (IntAct) [PMID 31413325]; ERC1 (IntAct/BioGRID) [PMID 32707033]; ESR2 (BioGRID) [PMID 36223738]; EXOC2 (BioGRID) [PMID 21241894]; EXOC8 (BioGRID) [PMID 21241894]; FAM221B (BioGRID) [PMID 33961781]; FEZ1 (IntAct) [PMID 22354037]; FGFR4 (IntAct/BioGRID) [PMID 35384245]; FLCN (BioGRID) [PMID 25126726, 36736316]; G3BP1 (IntAct/BioGRID) [PMID 20562859]; GABARAP (IntAct/BioGRID/HPRD) [PMID 11146101, 17353931, 20562859, 23043107, 25126726, 28253953]; GABARAPL1 (IntAct/BioGRID) [PMID 20562859, 23043107, 28253953]; GABARAPL2 (IntAct/BioGRID/HPRD) [PMID 11146101, 20562859, 23043107, 28253953]; GAS6 (BioGRID) [PMID 36736316]; GJA1 (BioGRID) [PMID 35391932]; GOLM1 (IntAct/BioGRID) [PMID 32707033]; GYG1 (IntAct/BioGRID) [PMID 32707033]; H2AX (BioGRID) [PMID 28796254]; HDAC6 (BioGRID) [PMID 30335599].
ULK1 interacts with HNRNPCL1 (IntAct/BioGRID) [PMID 32707033]; HSBP1 (IntAct/BioGRID) [PMID 32707033]; HSP90AA1 (BioGRID) [PMID 21855797, 37453059]; HSP90AB1 (BioGRID) [PMID 36114006]; HTT (IntAct/DIP/BioGRID) [PMID 25686248]; IRF3 (BioGRID) [PMID 26347139]; IRGM (BioGRID) [PMID 25891078]; JOSD1 (BioGRID) [PMID 32453962]; JPT1 (IntAct/BioGRID) [PMID 32707033]; KEAP1 (BioGRID) [PMID 30907226]; KIF14 (BioGRID) [PMID 31586073]; LDHA (BioGRID) [PMID 31959741]; LYN (BioGRID) [PMID 27742708]; MAP1LC3A (IntAct/DIP/BioGRID) [PMID 23043107, 24290141, 28069524, 28253953]; MAP1LC3B (IntAct/DIP/BioGRID) [PMID 20562859, 23043107, 24290141, 28253953, 30907226]; MAP1LC3C (IntAct/DIP/BioGRID) [PMID 20562859, 23043107, 24290141, 28253953]; MAP4 (IntAct/BioGRID) [PMID 31959741, 32707033]; MAPK14 (BioGRID) [PMID 29196462]; MARCKS (IntAct/BioGRID) [PMID 32707033]; MBP (BioGRID) [PMID 18936157, 23524951]; MEFV (BioGRID) [PMID 26347139]; MLST8 (BioGRID) [PMID 21460630]; MRPL14 (IntAct/BioGRID) [PMID 32707033]; MTOR (IntAct/DIP/BioGRID) [PMID 21460630, 23524951, 25686248, 29321306, 35904415]; MUL1 (BioGRID) [PMID 26018823].
ULK1 interacts with NBR1 (BioGRID) [PMID 33545068]; NEDD4 (BioGRID) [PMID 29251248, 35670107]; NEDD4L (BioGRID) [PMID 27932573, 31959741, 35607322, 35670107]; NIPSNAP2 (IntAct) [PMID 20562859]; NLRP3 (BioGRID) [PMID 26347139]; NLRP6 (BioGRID) [PMID 36223738]; NPM1 (BioGRID) [PMID 33201521]; NRBF2 (IntAct/BioGRID) [PMID 20562859, 28059666]; NTRK1 (IntAct/DIP) [PMID 17389358]; OCLN (IntAct/BioGRID) [PMID 16616143]; OPTN (BioGRID) [PMID 31723608]; OTUD7B (BioGRID) [PMID 32453962]; PARP1 (BioGRID) [PMID 28796254]; PCM1 (IntAct) [PMID 28712572]; PDPK1 (IntAct) [PMID 26593251]; PEDS1 (BioGRID) [PMID 35393404]; PHF5A (IntAct/BioGRID) [PMID 32707033]; PINK1 (BioGRID) [PMID 30907226]; PKM (BioGRID) [PMID 31959741]; PPP1CA (IntAct/BioGRID) [PMID 22321011]; PRKAA1 (IntAct/DIP/BioGRID) [PMID 20562859, 21072212, 21460634, 25686248]; PRKAA2 (IntAct/BioGRID) [PMID 20562859, 21072212, 31983282]; PRKAB1 (IntAct/DIP/BioGRID) [PMID 21072212, 25686248]; PRKAB2 (BioGRID) [PMID 20562859]; PRKAG1 (IntAct/DIP/BioGRID) [PMID 20562859, 21072212, 25686248].
ULK1 interacts with PRKAG3 (BioGRID) [PMID 31900314]; PTCH1 (BioGRID) [PMID 29453315]; RAB1A (IntAct/BioGRID) [PMID 23716696, 27334615]; RAD51 (BioGRID) [PMID 28796254]; RALB (BioGRID) [PMID 21241894]; RARA (BioGRID) [PMID 33201521]; RB1CC1 (IntAct/DIP/BioGRID) [PMID 20562859, 21460634, 23392225, 23524951, 24290141, 25686248 and 9 more]; RBM14 (IntAct/BioGRID) [PMID 32707033]; RCBTB2 (BioGRID) [PMID 35271311]; RPS27A (DIP) [PMID 17389358, 23524951]; RPTOR (IntAct/DIP/BioGRID) [PMID 21460630, 21460634, 21795849, 25686248]; SDCBP (BioGRID/HPRD) [PMID 15014045]; SEC16A (BioGRID) [PMID 27203176]; SESN2 (IntAct/BioGRID) [PMID 25040165, 29330382]; SGK3 (IntAct/BioGRID) [PMID 32707033]; SMCR8 (IntAct/BioGRID) [PMID 27103069, 30669939]; SQSTM1 (IntAct/DIP/BioGRID) [PMID 17389358, 25040165, 25686248, 25723488, 30335599, 30907226 and 1 more]; STAMBP (BioGRID) [PMID 32453962]; STAMBPL1 (BioGRID) [PMID 32453962]; STK38L (BioGRID) [PMID 35670107]; STYK1 (BioGRID) [PMID 31696776]; SYNGAP1 (BioGRID/HPRD) [PMID 15014045]; TBC1D14 (IntAct) [PMID 22613832]; TBC1D5 (IntAct) [PMID 24603492]; TBK1 (BioGRID) [PMID 28716898].
ULK1 interacts with TFRC (IntAct) [PMID 22613832]; TOP3B (BioGRID) [PMID 35748872]; TP53 (BioGRID) [PMID 32807901]; TPM1 (IntAct/BioGRID) [PMID 32707033]; TPM2 (IntAct/BioGRID) [PMID 32707033]; TRAF3 (BioGRID) [PMID 35091545]; TRAF6 (IntAct/DIP/BioGRID) [PMID 17389358, 23524951, 33201521, 35393404]; TRIM16 (BioGRID) [PMID 27693506]; TRIM21 (BioGRID) [PMID 26347139, 36692217]; TRIM25 (BioGRID) [PMID 29117863]; TRIM27 (BioGRID) [PMID 35670107]; TRIM32 (BioGRID) [PMID 31123703]; UBA52 (DIP) [PMID 17389358, 23524951]; UBB (DIP) [PMID 17389358, 23524951]; UBC (IntAct/DIP/BioGRID) [PMID 17389358, 23524951, 31123703]; USP1 (BioGRID) [PMID 30335599]; USP10 (IntAct/BioGRID) [PMID 20562859]; USP19 (BioGRID) [PMID 32453962]; USP20 (BioGRID) [PMID 29487085]; VIM (BioGRID) [PMID 31959741]; WASHC3 (IntAct/BioGRID) [PMID 28514442, 33961781]; WDR41 (IntAct) [PMID 27103069]; WDR48 (BioGRID) [PMID 30335599]; YWHAE (BioGRID) [PMID 35271311]; YWHAG (IntAct/BioGRID) [PMID 28514442, 33961781].
ULK1 interacts with YWHAZ (BioGRID) [PMID 35271311]; ZFYVE1 (IntAct) [PMID 28712572].
ULK1 is in a complex with ATG101 (IntAct/CORUM) [PMID 14681455, 19211835, 19597335, 20056399, 21258367, 21795849 and 2 more]; ATG13 (IntAct/CORUM) [PMID 14681455, 19211835, 19597335, 20056399, 21258367, 21795849 and 4 more]; ATG14 (CORUM) [PMID 27046250]; C9orf72 (CORUM) [PMID 27193190]; PIK3C3 (CORUM) [PMID 27046250]; RB1CC1 (IntAct/CORUM) [PMID 14681455, 19211835, 19597335, 20056399, 21258367, 21795849 and 3 more]; SMCR8 (CORUM) [PMID 27193190]; WDR41 (CORUM) [PMID 27193190].